Toll signaling pathway
Xenopus laevis, Gene Ontology annotations

The series of molecular signals initiated by an extracellular ligand binding to the receptor Toll on the surface of a target cell, and ending with the regulation of a downstream cellular process, e.g. transcription.

Identifier: GO:0008063
Synonyms: Tl signaling pathway; Tl signalling pathway; Toll signalling pathway
Parent terms: is a cell surface receptor signaling pathway
Aspect: biological process
Evidence codes: IEA electronic annotation

Genes annotated directly (2):
- traf3.L (TNF receptor associated factor 3 L homeolog): acts upstream of or within, IEA
- traf3.S (TNF receptor associated factor 3 S homeolog): acts upstream of or within, IEA
